# dystrophin-associated glycoprotein complex

Organism: Macaca mulatta
Source: Gene Ontology annotations
Aspect: cellular component
Evidence codes: IBA biological aspect of ancestor; IEA electronic annotation

A multiprotein complex that forms a strong mechanical link between the cytoskeleton and extracellular matrix; typical of, but not confined to, muscle cells. The complex is composed of transmembrane, cytoplasmic, and extracellular proteins, including dystrophin, sarcoglycans, dystroglycan, dystrobrevins, syntrophins, sarcospan, caveolin-3, and NO synthase.

Genes annotated directly (2):
- UTRN (utrophin): part of, IBA; IEA
- DMD (dystrophin): part of, IBA; IEA

Genes annotated directly: part of, IEA (7):
CAV3, DAG1, PGM5, SGCA, SGCD, SGCE, SSPN

Genes annotated directly: part of, IBA (5):
SNTB1, SNTG2, SNTB2, SNTG1, DRP2

Further genes annotated to more specific terms (3):
- LRRC66 (leucine rich repeat containing 66)
- SGCG (sarcoglycan gamma)
- SGCZ (sarcoglycan zeta)

Identifier: GO:0016010
Synonyms: DGC; dystrophin glycoprotein complex
Parent terms: is a glycoprotein complex; is a plasma membrane protein complex
Child terms with annotated genes: dystroglycan complex (7); syntrophin complex (2)
